Set: embryonic eye morphogenesis
Species: Danio rerio
Database: FishEnrichr library Phenotype GeneRIF Predicted zscore
Set type: genes predicted for the term from their co-expression with genes already linked to it

Genes (103):
- actl6a (actin like 6A)
- alcamb (activated leukocyte cell adhesion molecule b)
- apela (apelin receptor early endogenous ligand)
- arf1 (ARF GTPase 1)
- arf5 (ADP-ribosylation factor 5)
- asb11 (ankyrin repeat and SOCS box containing 11)
- atp2b1a (ATPase plasma membrane Ca2+ transporting 1a)
- bmp2b (bone morphogenetic protein 2b)
- bmp4 (bone morphogenetic protein 4)
- bmp7a (bone morphogenetic protein 7a)
- bms1 (BMS1 ribosome biogenesis factor)
- brd2a (bromodomain containing 2a)
- ccnd1 (cyclin D1)
- cdc25b (cell division cycle 25B)
- cdc6 (cell division cycle 6 homolog (S. cerevisiae))
- cdt1 (chromatin licensing and DNA replication factor 1)
- cdx4 (caudal type homeobox 4)
- chd7 (chromodomain helicase DNA binding protein 7)
- crabp2b (cellular retinoic acid binding protein 2, b)
- crip2 (cysteine rich protein 2)
- crispld2 (cysteine rich secretory protein LCCL domain containing 2)
- ctcf (CCCTC-binding factor (zinc finger protein))
- cxcr4a (C-X-C motif chemokine receptor 4a)
- ddx27 (DEAD-box helicase 27)
- ddx39ab (DExD-box helicase 39Ab)
- dhx16 (DEAH-box helicase 16)
- dkc1 (dyskerin pseudouridine synthase 1)
- dpy30 (dpy-30 histone methyltransferase complex regulatory subunit)
- dtl (denticleless E3 ubiquitin protein ligase adapter)
- dvl2 (dishevelled segment polarity protein 2)
- elavl1a (ELAV like RNA binding protein 1a)
- esco2 (establishment of sister chromatid cohesion N-acetyltransferase 2)
- etv4 (ETS variant transcription factor 4)
- etv5b (ETS variant transcription factor 5b)
- ezh2 (enhancer of zeste 2 polycomb repressive complex 2 subunit)
- foxi1 (forkhead box i1)
- fzd7b (frizzled class receptor 7b)
- gar1 (GAR1 ribonucleoprotein)
- gdf3 (growth differentiation factor 3)
- gpc4 (glypican 4)
- greb1 (growth regulating estrogen receptor binding 1)
- gsc (goosecoid)
- gspt1l (G1 to S phase transition 1, like)
- hcfc1a (host cell factor C1a)
- hdac1 (histone deacetylase 1)
- her1 (hairy-related 1)
- her7 (hairy and enhancer of split related-7)
- hes3 (hes family bHLH transcription factor 3)
- hspb1 (heat shock protein family B (small) member 1)
- id1 (inhibitor of DNA binding 1, HLH protein)
- jdp2b (Jun dimerization protein 2b)
- kri1 (KRI1 homolog)
- med27 (mediator complex subunit 27)
- metap2b (methionyl aminopeptidase 2b)
- mych (myelocytomatosis oncogene homolog)
- ncaph (non-SMC condensin I complex, subunit H)
- nipblb (NIPBL cohesin loading factor b)
- nog1 (noggin 1)
- nop10 (NOP10 ribonucleoprotein homolog (yeast))
- nucleolin (nucleolin multifunctional protein)
- nup62l (nucleoporin 62 like)
- nxt2 (nuclear transport factor 2-like export factor 2)
- pax3a (paired box 3a)
- pes1 (pescadillo ribosomal biogenesis factor 1)
- pnn (pinin, desmosome associated protein)
- polr1c (RNA polymerase I and III subunit C)
- polr1d (RNA polymerase I and III subunit D)
- pou5f3 (POU domain, class 5, transcription factor 3)
- prim1 (DNA primase subunit 1)
- prps1a (phosphoribosyl pyrophosphate synthetase 1A)
- rac1a (Rac family small GTPase 1a)
- rbmx (RNA binding motif protein X-linked)
- ror2 (receptor tyrosine kinase-like orphan receptor 2)
- ruvbl1 (RuvB-like AAA ATPase 1)
- ruvbl2 (RuvB-like AAA ATPase 2)
- sae1 (SUMO1 activating enzyme subunit 1)
- sdc4 (syndecan 4)
- selenoh (selenoprotein H)
- sfrp1a (secreted frizzled-related protein 1a)
- slc43a1a (solute carrier family 43 member 1a)
- smad5 (SMAD family member 5)
- smarca4a (SWI/SNF related BAF chromatin remodeling complex subunit ATPase 4a)
- smo (smoothened, frizzled class receptor)
- smyd5 (SMYD family member 5)
- snai1a (snail family zinc finger 1a)
- snu13b (SNU13 homolog, small nuclear ribonucleoprotein b (U4/U6.U5))
- snw1 (SNW domain containing 1)
- sox3 (SRY-box transcription factor 3)
- spry4 (sprouty homolog 4 (Drosophila))
- ssrp1a (structure specific recognition protein 1a)
- stm (starmaker)
- tbx16 (T-box transcription factor 16)
- tcf21 (transcription factor 21)
- tdgf1 (teratocarcinoma-derived growth factor 1)
- tp53 (tumor protein p53)
- ttk (ttk protein kinase)
- ube2ia (ubiquitin-conjugating enzyme E2Ia)
- vangl2 (VANGL planar cell polarity protein 2)
- vox (ventral homeobox)
- vrtn (vertebrae development associated)
- wdr43 (WD repeat domain 43)
- wls (Wnt ligand secretion mediator)
- ybx1 (Y box binding protein 1)
